GO term: cysteinyl-tRNA aminoacylation
Species: Pseudomonas aeruginosa PAO1
Database: Gene Ontology annotations
Description: The process of coupling L-cysteine to cysteinyl-tRNA, catalyzed by cysteinyl-tRNA synthetase. A cysteinyl-tRNA synthetase is a class-I synthetase. The activated amino acid is transferred to the 2'-OH group of a cysteine-accepting tRNA. The 2'-O-aminoacyl-tRNA will ultimately migrate to the 3' position via transesterification.
Identifier: GO:0006423
Parent terms: is a tRNA aminoacylation for protein translation
Aspect: biological process
Evidence codes: IBA biological aspect of ancestor; IEA electronic annotation

Genes annotated directly (1):
- cysS (cysteine--tRNA ligase): involved in, IEA; IBA
